Disease: cholestasis, progressive familial intrahepatic, 4
Species: Homo sapiens
Database: GenCC gene-disease validity submissions
Identifier: MONDO:0014381

Genes (1):
- TJP2 (tight junction protein 2): strong (autosomal recessive, Ambry Genetics); strong (autosomal recessive, Labcorp Genetics (formerly Invitae)) PMID:24614073 PMID:25921221; strong (autosomal recessive, PanelApp Australia) PMID:12704386 PMID:24614073; supportive (autosomal recessive, Orphanet) PMID:24614073 PMID:26983395
